Organism: Candida albicans SC5314
Source: Gene Ontology annotations
Aspect: biological process
Evidence codes: IEA electronic annotation

Genes annotated directly (2):
- RNR1 (ribonucleotide-diphosphate reductase subunit): acts upstream of or within, IEA
- RNR21 (ribonucleotide-diphosphate reductase subunit): acts upstream of or within, IEA

GO term: dCDP biosynthetic process
The chemical reactions and pathways resulting in the formation of dCDP, deoxycytidine 5'-diphosphate.
Identifier: GO:0006240
Synonyms: dCDP anabolism; dCDP biosynthesis; dCDP formation; dCDP synthesis
Parent terms: is a deoxyribonucleoside diphosphate biosynthetic process; is a pyrimidine deoxyribonucleoside diphosphate biosynthetic process; is a pyrimidine deoxyribonucleotide biosynthetic process; is a dCDP metabolic process
